endocardial cell development
Danio rerio, Gene Ontology annotations

The progression of an endocardial cell over time, from its formation to the mature cell. An endocardial cell is a specialized endothelial cell that makes up the endocardium portion of the heart.

Identifier: GO:0060958
Parent terms: is a endothelial cell development; is a cardiac cell development; part of endocardial cell differentiation
Aspect: biological process
Evidence codes: IGI genetic interaction; IMP mutant phenotype

Genes annotated directly (2):
- fbn3 (fibrillin 3): acts upstream of or within, IGI with ZFIN:ZDB-GENO-130718-5 PMID:23418350
- krit1 (KRIT1 ankyrin repeat containing): acts upstream of or within, IMP PMID:37019926
